ZNF404 (zinc finger protein 404)
Homo sapiens, ChEA3 tissue library, osteoblast

Content: genes co-expressed with the factor in samples of this tissue

Co-expressed genes (300):
ITFG1, IDS, ZNF577, SGCB, ZNF337, DMTF1, GOLGA8N, ATP6AP2, RP11-49C9.2, KIAA0753, CRYGS, INSIG2, CFAP44, NFE2L1, ITM2B, ACAD11, ABCA2, PTPRM, ARHGEF37, POGZ, ZNF248, SAXO4, ZFP2, ZNF10, PJVK,
IQSEC1, IFNAR1, TMEM254, CRIPAK, TTC13, RNF170, PREPL, ZNF432, ADCY6, PIGG, GOLGA8J, ERP44, PRMT2, PPIEL, SLC25A36, ZFP28, DCAF5, CTBS, SH3YL1, ZNF605, SPIN3, CLCN3, WSB1, CTD-2623N2.3, RP11-1212A22.4,
CCDC39, CCDC191, FAM219B, CSAD, RNPC3, GOLGA1, RTN3, RP11-419C5.2, RP4-800G7.2, CRMP1, LMLN, PDCD6IP, RNF146, ZNF135, RIOK3, FHIP1B, CDC16, VAMP4, PPIP5K1, MARF1, ZNF528, GOLGA8M, FYRD1, SLC35A1, RP11-927P21.5,
GLT8D1, ZNF84, CCPG1, CCDC80, HGSNAT, CDC50A, PLAGL1, ZFP62, ZFC3H1, POLI, MARCHF6, ZNF117, SDAD1P1, ZNF667, RTN4, SPRY3, APBB3, INTS3, PAPPA2, LMBRD2, OGA, MMAA, ZNF251, C2orf66, GPR107,
ZNF415, GOLGA6L5P, SLC35B3, SOS1, SRSF11, TBC1D3B, ZFP90, SH3BP5, WDR26, DISP1, ZNF334, TM9SF2, ARL6, SAMD9L, RP13-104F24.1, SERINC1, ULK1, ZMYND12, TAS2R5, PTPN21, PGRMC2, AC138969.4, OGT, GLG1, ZNF610,
RNF103, NAPEPLD, ZNF83, ERICH2, ZNF449, RP4-635E18.9, RP11-295P9.13, RP11-488L18.4, KIAA0232, PLEKHA1, TTLL3, TMEM131, AC063976.7, GPR173, NIPAL3, BMI1, PLXNB3, KCTD16, ZDHHC17, NCSTN, TMED10, RP11-949J7.8, PRSS53, GCNA, COPZ2,
HERC2P2, ADAMTS13, TMEM267, DCAF8, KLHL27, CCNL2, AC074141.3, ZNF841, REEP5, LANCL1, MEGF6, ARID4A, NBPF12, BMPR2, CEP126, SIPA1L1, PCYOX1, CAMTA2, SEC31B, AF011889.5, CLIP1, TMEM17, UBXN4, GPX8, KIF3A,
LDLRAD2, AC069282.6, ATRN, KCTD7, FAM20B, ABCB6, CYP2E1, ZNF862, SMARCD3, ZNF224, EIF4G3, UBA5, CAPRIN2, NDFIP1, NAALADL2, MYSM1, TUBE1, PIGZ, NRBP2, GINM1, SUPT7L, MTMR11, FKTN, B4GALT1, MEF2A,
KLHDC1, CACNB1, ALDH1L2, PAFAH2, MAN2A2, HCG9P5, TREX2, AC005517.3, MZF1, ITGB5, VAMP2, SKIL, IZUMO4, TMEM47, CCNT2, ZMAT3, PLAG1, ATF7, RGS11, MATCAP1, GMCL1, FSCN2, RALGAPB, STX16, TMEM167B,
RHBDL1, ARL6IP5, TMX3, RPL5P30, IFT80, TBC1D3P5, VLDLR, FBN1, CLCC1, NPIPA1, RP3-395C13.1, RRM2B, FAM8A1, EZH1, AMY2B, ELP1, SYPL1, SPPL2A, TRPC1, ABHD15, NFAT5, LSMEM1, LRRC37A3, RP13-104F24.3, GOLGA8A,
PLXNA3, RP11-611L7.2, DENND6B, ARPC4-TTLL3, IFITM10, AMZ2P1, PMEPA1, CLDN12, SLC23A3, TGOLN2, CMYA5, RPS18P9, RBM5, MASP2, NHLRC3, TMEM260, FAM3C, LMBRD1, UBL3, AC068279.3, PHLDB1, DPY19L4, COL8A2, TM9SF3, ASAP2,
IARS2, RAB2B, ZDHHC21, DRC11, SERPINI1, SEL1L, RNF215, CTSO, PPP4R1L, SLC16A8, GABBR1, AC008810.1, AL135745.1, WIPF2, MUC1, SKI, CALML6, AKAP11, PDE8B, MYO6, RCOR3, UHRF2, ZNF160, GOLGA8B, TMEM59
